# water transport

Organism: Xenopus laevis
Source: Gene Ontology annotations
Aspect: biological process
Evidence codes: IEA electronic annotation

The directed movement of water (H2O) into, out of or within a cell, or between cells, by means of some agent such as a transporter or pore.

Genes annotated directly: acts upstream of or within, IEA (6):
aqp2.S, aqp5.S, mip.S, aqp2.L, aqp9.L, mip.L

Further genes annotated to more specific terms (2):
- has2.S (hyaluronan synthase 2 S homeolog)
- cftr.L (cystic fibrosis transmembrane conductance regulator L homeolog)

Identifier: GO:0006833
Parent terms: is a fluid transport
Child terms with annotated genes: renal water transport (1); transepithelial water transport (1)
